retinitis pigmentosa 41
Mus musculus, Alliance of Genome Resources disease annotations

A retinitis pigmentosa that has material basis in mutation in the PROM1 gene on chromosome 4p15.

Identifier: DOID:0110376
Synonyms: Retinal Degeneration, Autosomal Recessive, Prominin-Related; RP41
Parent terms: is a autosomal recessive disease; is a retinitis pigmentosa
Evidence codes: IEA electronic annotation; TAS traceable author statement

Associated genes (1):
- Prom1 (prominin 1): implicated, TAS (Prom1<rd19>); TAS (Prom1<tm1Pec>) PMID:19228982 | implicated via orthology, IEA based on PROM1 (Hsa)
